# pre-miRNA processing

Organism: Homo sapiens
Source: Harmonizome dataset GO Biological Process Annotations 2023
Set type: biological process
Association: gene-biological process associations from curated gene annotations
Measurement: association by literature curation

Any process involved in the conversion of a pre-microRNA transcript into a mature microRNA molecule. (Gene Ontology, GO_0031054)

Genes (13):
TUT4, LIN28A, BCDIN3D, TARBP2, DICER1, ADAR, AGO2, AGO3, TUT7, PRKRA, AGO4, AGO1, LIN28B

Link: http://amigo.geneontology.org/amigo/term/GO_0031054
